Organism: Mus musculus
Source: miEAA, GO Annotations indirect mature

microRNAs (7):
- mmu-miR-34b-5p
- mmu-miR-134-5p
- mmu-miR-546
- mmu-miR-340-5p
- mmu-miR-129-5p
- mmu-miR-1938
- mmu-miR-541-5p

microRNA set: pumilio-response element binding (GO:0062104)
